intact
Homo sapiens, Harmonizome dataset GeneRIF Biological Term Annotations

Set type: biological term
Association: gene-biological term associations from literature-supported statements describing functions of genes
Measurement: association by literature curation

Genes (415):
MMP2, PPARGC1A, FN3K, CD74, IGF2, BIK, HDAC1, ROBO4, TNFRSF10A, MMP9, PSMC3, RYR2, GRM1, RAD54L, MATN3, CAV1, TLR2, LRRK2, CD4, ITGB1, VEGFA, ADM, SCN9A, PNLIP, SP1,
RNASE3, CRYAA, IFNA1, A2M, MLLT1, CDC25A, TP53, DCK, LETM1, SET, ELN, EGF, ATP7B, TNFSF10, DDX3Y, TRPV1, MAPT, FLT3, CDKN2A, IFNG, IL6R, MPO, PTH, TTN, MB,
BCL2L1, CRYBA1, FOLR1, PODXL, CCR1, JAG1, JAK3, MIR122, MVK, SERPINB4, CAMP, APOE, EGR4, CNMD, NOX4, CDKN1A, ADRA1D, NUMB, ECE2, HMGA1, P2RY1, VHL, MAP2K4, ABCC1, SAE1,
ABCB4, BIRC5, CASP3, PTPN9, MMP8, ATP2B1, RAD50, GRB10, CNN1, UCP2, DSCAM, HBB, HSD11B1, ALCAM, MSH2, KPNB1, F8, CCR7, RXRA, PRDX2, DLAT, TOB1, UBA2, HCRT, CNGB1,
CUL1, FCRL5, TNFRSF10B, GCG, MPL, CNR1, LRP1, NPM1, STAT3, VDR, C2, INS, PIK3C2A, LCN2, SLC4A1, PLAAT4, GM2AP1, SIN3B, ZMYM2, GNAO1, FGF21, RGS11, FGA, GJA1, SOD1,
ESR1, IGFBP2, SLC11A1, NR3C1, GAL, KHK, PANX3, BRD4, THBS1, ELF3, HSPA5, TPCN2, RCOR1, GSK3B, CNOT7, RAF1, NCF2, CCND1, F7, TSC2, CA9, BIN1, PRKACA, TGFB1, IDO1,
SOST, KPNA1, AQP1, ITGA2B, APOBEC3C, ZNF804A, CTNNB1, TRPC1, CASP9, SLC1A2, AMBP, AURKB, ALOX5, TRPC3, ADORA2A, F9, P2RX7, PLA2G2A, TSPO, MRE11, UNG, NOTCH1, INSR, ADIPOQ, DMD,
CFTR, APBA2, PTPRJ, GUCY1B1, DIO3, OXTR, HTR1A, KIT, IL6, ADRA1B, HEPACAM, AKAP9, ADRA1A, BTRC, CACNA1A, NPR2, ANXA2, FOXP3, TLR4, YBX1, MCPH1, CD40, IL1RN, APP, APOA1,
ESRRA, MIP, CUL5, IRAK3, LNPEP, ITGB3, RAE1, RIGI, AICDA, TRIM25, EPHA4, SLPI, STON2, CHRNA7, CTSG, ZAP70, CD81, SYT2, KMT2A, P3H1, AXIN1, CTTN, SNCA, KL, DKC1,
GTSE1, DCTN1, GZMB, TOMM40, IGF2R, FRAT1, ATXN2, OGT, DISC1, RB1, TNNT2, S100A10, RUNX1T1, CGB3, IL2RA, NAMPT, NEUROG3, RHAG, VIP, CFH, DVL3, FCGR3A, IL10, SNRNP70, TPM1,
ROCK2, TF, FASN, INPPL1, TXNIP, TP63, IL12RB2, DGKA, HDAC2, PLAUR, APOBEC3B, ACE, MTOR, SHH, HPSE, NLRC5, MAPK1, IDE, RHOA, IFNGR1, NOS2, BRAF, TFPI, KCNQ1, SMAD4,
PANX1, CDK7, DPP9, UCP3, KITLG, VIM, EGFR, CXCL8, PTPN6, MAP2K1, ALOX5AP, HCN2, STIM1, UGT1A6, HSD17B1, KISS1, ADRB2, POMZP3, UCHL1, EPB41, BCAR4, PLD1, AZF1, NOD1, ABCA1,
ARRB1, BGLAP, MUC1, DSCAML1, IGF1R, PRDX6, BRCA1, TGFBI, CD14, CASR, PSMD14, SRSF1, TRAF6, SLC6A4, LTF, MTHFR, MECP2, CDK4, DAZ1, PLA2G4A, DNM1L, SLC23A2, H6PD, CALM1, RGS7BP,
PTEN, TFRC, BIRC7, TKFC, IGLC1, ST14, ICAM1, IQGAP1, PLD2, SLC6A3, PPARG, EGR1, TGM2, FGF19, CASP6, AP3M1, AKR1C3, TFE3, KCNK3, F13A1, PON1, RHO, KDR, IL1RAPL1, CD44,
PPP1R2, RPS6KA1, CCL2, CUL3, HEBP2, NBN, SRY, MIER1, MSH6, MAPK8, FGF23, BRCA2, HBA1, KDM1A, CRYAB, ABCG2, CPB2, EIF4G1, NHEJ1, DICER1, MAPK14, ARHGEF10L, APEX1, NUP62, CEBPB,
GJA4, MDM2, BDKRB2, MIR200B, BAX, ADAMTS4, CDCP1, IGFBP3, FGB, DKK1, SLC9A1, KLB, SLC2A2, IL12A, HMOX1, P2RX2, PIK3CG, PLN, APOH, MYD88, GRIN1, MAPK3, GDF5, NPY, PRNP,
PLA2G2D, E2F5, GPER1, VWF, TMOD1, PRELID1, WNT3A, LEP, IREB2, LMX1B, CD40LG, ORM1, PDGFB, UMOD, CRYBB1
